# Developmental and speech delay due to SOX5 deficiency

Organism: Homo sapiens
Source: Orphanet rare diseases and associated genes

Developmental and speech delay due to SOX5 deficiency is a rare genetic syndromic intellectual disability characterized by mild to severe global developmental delay, intellectual disability and behavioral abnormalities, hypotonia, strabismus, optic nerve hypoplasia and mild facial dysmorphic features (down slanting palpebral fissures, frontal bossing, crowded teeth, auricular abnormalities and prominent philtral ridges). Other associated clinical features may include seizures and skeletal anomalies (kyphosis/scoliosis, pectus deformities).

Associated genes (1):
- SOX5 (SRY-box transcription factor 5): disease-causing germline mutation(s), PMID:22290657

Identifier: ORPHA:313892
Parent terms: is a Lamb-Shaffer syndrome
